SCARB1
Homo sapiens, miEAA, miRTarBase mature

microRNAs (14):
hsa-miR-106a-3p hsa-miR-185-5p hsa-miR-223-3p hsa-miR-3121-5p hsa-miR-324-5p hsa-miR-3610 hsa-miR-450b-5p hsa-miR-501-5p hsa-miR-5091 hsa-miR-5739 hsa-miR-615-3p hsa-miR-877-3p hsa-miR-92a-3p hsa-miR-96-5p
